negative regulation of inositol phosphate biosynthetic process (GO:0010920)
Homo sapiens, miEAA, GO Annotations indirect mature

microRNAs (14):
hsa-miR-1250-3p, hsa-miR-153-5p, hsa-miR-183-3p, hsa-miR-3180-5p, hsa-miR-3923, hsa-miR-4452, hsa-miR-4659a-3p, hsa-miR-4659b-3p, hsa-miR-520a-5p, hsa-miR-525-5p, hsa-miR-5696, hsa-miR-579-3p, hsa-miR-664b-3p, hsa-miR-6875-3p
